Organism: Homo sapiens
Source: Rat Genome Database disease ontology annotations
Evidence codes: EXP inferred from experiment; IAGP association of genotype and phenotype

Genes annotated directly (1):
- KCNQ1 (potassium voltage-gated channel subfamily Q member 1): EXP from CTD; IAGP from ClinVar; IAGP from ClinVar PMID:10560595; 22 more | susceptibility, IAGP from OMIM

Disease: Short QT Syndrome 2
Identifier: DOID:9001050
Synonyms: KCNQ1-related short QT syndrome; SHORT QT SYNDROME TYPE 2; SQT2
Parent terms: is a short QT syndrome; is a congenital heart disease
